iModulon: AllR/AraC/FucR iModulon
Species: Escherichia coli K-12 MG1655
Database: iModulonDB, dataset precise815
Regulator: FucR or AraC or AllR
Category: Carbon Metabolism
Overlap with the known regulon: precision 100%, recall 53%
Method: independent component analysis of an RNA expression compendium
Expression variance explained: 0.13%

Member genes:
- araD (b0061): L-ribulose-5-phosphate 4-epimerase AraD [Carbohydrate transport and metabolism]
- araA (b0062): L-arabinose isomerase [Carbohydrate transport and metabolism]
- araB (b0063): ribulokinase [Nucleotide transport and metabolism]
- allA (b0505): ureidoglycolate lyase [Nucleotide transport and metabolism]
- gcl (b0507): glyoxylate carboligase [Function unknown]
- hyi (b0508): hydroxypyruvate isomerase [Carbohydrate transport and metabolism]
- glxR (b0509): tartronate semialdehyde reductase 2 [Lipid transport and metabolism]
- ybbW (b0511): putative allantoin transporter [Nucleotide transport and metabolism]
- allB (b0512): allantoinase [Nucleotide transport and metabolism]
- ybbY (b0513): putative purine transporter [Nucleotide transport and metabolism]
- araG (b1900): arabinose ABC transporter ATP binding subunit [Inorganic ion transport and metabolism]
- araF (b1901): arabinose ABC transporter periplasmic binding protein [Carbohydrate transport and metabolism]
- fucP (b2801): L-fucose:H(+) symporter [Inorganic ion transport and metabolism]
- fucI (b2802): L-fucose isomerase [Carbohydrate transport and metabolism]
- fucK (b2803): L-fuculokinase [Nucleotide transport and metabolism]
- araE (b2841): arabinose:H(+) symporter [Amino acid transport and metabolism]
